Organism: Rattus norvegicus
Source: Gene Ontology annotations
Aspect: biological process
Evidence codes: IBA biological aspect of ancestor; IDA direct assay; IEA electronic annotation; IMP mutant phenotype; ISO sequence orthology; ISS sequence or structural similarity

Genes annotated directly (36):
- Axin1 (axin 1): acts upstream of or within, ISO | involved in, ISS; ISO
- Ccdc88c (coiled-coil and HOOK domain protein 88C): acts upstream of or within positive effect, ISO
- Cdc42 (cell division cycle 42): involved in, IDA PMID:17161586
- Crk (CRK proto-oncogene, adaptor protein): involved in, IMP PMID:12198159
- Dab2ip (DAB2 interacting protein): involved in, ISS; ISO
- Dixdc1 (DIX domain containing 1): involved in, IMP PMID:19339625
- Edar (ectodysplasin-A receptor): involved in, IEA
- Fgd4 (FYVE, RhoGEF and PH domain containing 4): involved in, IMP PMID:9668039
- Gadd45a (growth arrest and DNA-damage-inducible, alpha): involved in, IBA; ISO
- Gadd45b (growth arrest and DNA-damage-inducible, beta): involved in, IBA; IEA; ISO
- Gadd45g (growth arrest and DNA-damage-inducible, gamma): involved in, IBA; IEA; ISO
- Il1a (interleukin 1 alpha): involved in, IDA PMID:15671867
- Il1b (interleukin 1 beta): acts upstream of or within, ISO | involved in, IDA PMID:15671867; IEA; ISO
- Map2k4 (mitogen activated protein kinase kinase 4): involved in, IDA PMID:17064355
- Map2k7 (mitogen activated protein kinase kinase 7): involved in, IDA PMID:10051439; IDA PMID:11849756; IDA PMID:17064355; IEA; 1 more
- Map3k1 (mitogen-activated protein kinase kinase kinase 1): involved in, IDA PMID:9110999
- Map3k11 (mitogen-activated protein kinase kinase kinase 11): involved in, IDA PMID:17064355; IEA; ISO
- Mapk8ip1 (mitogen-activated protein kinase 8 interacting protein 1): involved in, ISS; IEA; ISO
- Mapk8ip3 (mitogen-activated protein kinase 8 interacting protein 3): involved in, IMP PMID:21076496
- Mapkbp1 (mitogen activated protein kinase binding protein 1): acts upstream of or within, ISO | involved in, IBA
- Pja2 (praja ring finger ubiquitin ligase 2): involved in, ISS; IEA; ISO
- Ptk2b (protein tyrosine kinase 2 beta): involved in, ISS; ISO
- Ptpn1 (protein tyrosine phosphatase, non-receptor type 1): acts upstream of, ISO
- Rassf2 (Ras association domain family member 2): acts upstream of or within, ISO | involved in, IBA
- Rnf13 (ring finger protein 13): involved in, ISS; IEA; ISO
- Sh3rf1 (SH3 domain containing ring finger 1): involved in, ISS; IBA; ISO
- Sh3rf2 (SH3 domain containing ring finger 2): involved in, ISS; IBA; IEA; ISO
- Sh3rf3 (SH3 domain containing ring finger 3): involved in, IBA; IEA; ISO
- Taok1 (TAO kinase 1): involved in, ISS; IBA; ISO
- Tlr3 (toll-like receptor 3): acts upstream of or within, ISO | involved in, IEA; ISO
- Tnf (tumor necrosis factor): acts upstream of or within, ISO | involved in, IEA; ISO
- Tnfrsf19 (TNF receptor superfamily member 19): involved in, IEA
- Unc5cl (unc-5 family C-terminal like): acts upstream of or within, ISO | involved in, IBA
- Wnt5a (Wnt family member 5A): acts upstream of, ISO | involved in, ISO
- Wnt7a (Wnt family member 7A): involved in, IMP PMID:18567805; IBA
- Wnt7b (Wnt family member 7B): involved in, IDA PMID:18177422; IMP PMID:18177422

Genes annotated directly: involved in, ISO (37):
- Hras (HRas proto-oncogene, GTPase)
- Cracr2a (calcium release activated channel regulator 2A)
- Map3k5 (mitogen-activated protein kinase kinase kinase 5)
- Ccl19 (C-C motif chemokine ligand 19)
- Dab2 (DAB adaptor protein 2)
- Tpd52l1 (TPD52 like 1)
- Ccn2 (cellular communication network factor 2)
- Mir92a1 (microRNA 92a-1)
- Taok2 (TAO kinase 2)
- Cd27 (CD27 molecule)
- Dvl3 (dishevelled segment polarity protein 3)
- Ager (advanced glycosylation end product-specific receptor)
- Flt4 (Fms related receptor tyrosine kinase 4)
- Erbb3 (erb-b2 receptor tyrosine kinase 3)
- Map4k2 (mitogen activated protein kinase kinase kinase kinase 2)
- Xiap (X-linked inhibitor of apoptosis)
- Mir92a2 (microRNA 92a-2)
- Irak1 (interleukin-1 receptor-associated kinase 1)
- Ccl21 (C-C motif chemokine ligand 21)
- Zfp622 (zinc finger protein 622)
- Map4k4 (mitogen-activated protein kinase kinase kinase kinase 4)
- Mink1 (misshapen-like kinase 1)
- Hipk2 (homeodomain interacting protein kinase 2)
- Naip6 (NLR family, apoptosis inhibitory protein 6)
- Fcgr2b (Fc gamma receptor 2B)
- Nr2c2 (nuclear receptor subfamily 2, group C, member 2)
- Erbb2 (erb-b2 receptor tyrosine kinase 2)
- Traf6 (TNF receptor associated factor 6)
- Mturn (maturin, neural progenitor differentiation regulator homolog)
- Dkk1 (dickkopf WNT signaling pathway inhibitor 1)
- Ltbr (lymphotoxin beta receptor)
- Tirap (TIR domain containing adaptor protein)
- Myoc (myocilin)
- Hmgb1 (high mobility group box 1)
- Serpinf2 (serpin family F member 2)
- Fzd10 (frizzled class receptor 10)
- Nrg1 (neuregulin 1)

Genes annotated directly: involved in, IEA; ISO (24):
- App (amyloid beta precursor protein)
- Birc7 (baculoviral IAP repeat-containing 7)
- Dvl2 (dishevelled segment polarity protein 2)
- Eda2r (ectodysplasin A2 receptor)
- Edn1 (endothelin 1)
- Epha4 (Eph receptor A4)
- Ern1 (endoplasmic reticulum to nucleus signaling 1)
- Ern2 (endoplasmic reticulum to nucleus signaling 2)
- F2rl1 (F2R like trypsin receptor 1)
- Fgf19 (fibroblast growth factor 19)
- Map3k10 (mitogen activated protein kinase kinase kinase 10)
- Mbip (MAP3K12 binding inhibitory protein 1)
- Mfhas1 (multifunctional ROCO family signaling regulator 1)
- Plcb1 (phospholipase C beta 1)
- Pycard (PYD and CARD domain containing)
- Ripk1 (receptor interacting serine/threonine kinase 1)
- Slamf1 (signaling lymphocytic activation molecule family member 1)
- Taok3 (TAO kinase 3)
- Tlr9 (toll-like receptor 9)
- Tnfrsf11a (TNF receptor superfamily member 11A)
- Tnik (TRAF2 and NCK interacting kinase)
- Traf4 (Tnf receptor associated factor 4)
- Trpv4 (transient receptor potential cation channel, subfamily V, member 4)
- Wnt16 (Wnt family member 16)

Genes annotated directly: acts upstream of or within, ISO (14):
Rb1cc1, Il3, Myd88, Nod2, Nrk, Tnfsf11, Ceacam1, Nod1, Map3k7, Tlr4, Card9, Dusp22, Ripk2, Stk3

GO term: positive regulation of JNK cascade
Any process that activates or increases the frequency, rate or extent of signal transduction mediated by the JNK cascade.
Identifier: GO:0046330
Synonyms: up regulation of JNK cascade; up-regulation of JNK cascade; upregulation of JNK cascade
Parent terms: is a positive regulation of MAPK cascade; is a regulation of JNK cascade
Regulates: positively regulates JNK cascade
